SMDVL(WBbt:0004970)
Caenorhabditis elegans, WormEnrichr library Anatomic Associations WormBase 2018

Set type: genes associated with an anatomical structure

Genes (33):
lad-2 lgc-57 unc-7 ceh-24 pxf-1 wrk-1 grk-2 rig-1 msi-1 cho-1 lgc-55 glr-1 unc-42 glr-5 ace-4 add-1 casy-1 unc-17 unc-47 rig-5 acr-15 flp-22 ntr-2 unc-9 acc-1
goa-1 acr-16 lgc-58 rig-6 egl-4 gbb-1 ace-3 vab-8
